# transcription cis-regulatory region binding

Organism: Pseudomonas aeruginosa PAO1
Source: Gene Ontology annotations
Aspect: molecular function
Evidence codes: IBA biological aspect of ancestor; IDA direct assay; IEA electronic annotation; IEP expression pattern; IMP mutant phenotype; IPI physical interaction

Binding to a specific sequence of DNA that is part of a regulatory region that controls transcription of that section of the DNA. The transcribed region might be described as a gene, cistron, or operon.

Genes annotated directly (40):
- algR (alginate biosynthesis regulatory protein AlgR): enables, IMP PMID:17766417; IPI with RefSeq:NC_002516.2 PMID:18178737; IEA; IBA
- algU (RNA polymerase sigma factor AlgU): enables, IMP PMID:14645293
- amrZ (alginate and motility regulator Z): enables, IPI with RefSeq:NC_002516.2 PMID:15968052
- argR (transcriptional regulator ArgR): enables, IMP PMID:10198009; IPI with RefSeq:NC_002516.2 PMID:10198009; IPI with RefSeq:NC_002516.2 PMID:10464217; IPI with RefSeq:NC_002516.2 PMID:15175298; 2 more
- cbrB (two-component response regulator CbrB): enables, IMP PMID:21478360
- cifR (CifR protein): enables, IMP PMID:22843844
- desT (transcriptional regulator): enables, IPI with RefSeq:NC_002516.2 PMID:17877713
- dnr (transcriptional regulator Dnr): enables, IMP PMID:19477902
- exsA (exoenzyme S transcriptional regulator ExsA): enables, IMP PMID:22408165; IBA
- fleQ (transcriptional regulator FleQ): enables, IMP PMID:12218010; IPI with RefSeq:NC_002516.2 PMID:12218010; IMP PMID:22581773; IPI with RefSeq:NC_002516.2 PMID:22581773
- fur (ferric uptake regulation protein): enables, IPI with RefSeq:NC_002516.2 PMID:10658665; IEP PMID:21546589; IPI with RefSeq:NC_002516.2 PMID:8633080; IPI with RefSeq:NC_002516.2 PMID:9045799; 1 more
- gbdR (protein GbdR): enables, IMP PMID:19103776
- himA (integration host factor subunit alpha): enables, IMP PMID:8051019; IPI with RefSeq:NC_002516.2 PMID:8051019; IEA
- lasR (transcriptional regulator LasR): enables, IMP PMID:11544214; IMP PMID:16735731; IMP PMID:17449616; IMP PMID:20233934; 1 more
- mexR (multidrug resistance operon repressor MexR): enables, IPI with RefSeq:NC_002516.2 PMID:11208776
- mexT (transcriptional regulator MexT): enables, IMP PMID:19846594; IMP PMID:20727012; IBA
- mvaT (transcriptional regulator MvaT): enables, IPI with RefSeq:NC_002516.2 PMID:15528665
- nalC (transcriptional regulator): enables, IDA PMID:22393435; IBA
- narL (transcriptional regulator NarL): enables, IMP PMID:18832311; IEA; IBA
- nfxB (transcriptional regulator NfxB): enables, IDA PMID:23924707; IPI with RefSeq:NC_002516.2 PMID:7592337; IBA
- ohrR (transcriptional regulator): enables, IMP PMID:20139188; IPI with RefSeq:NC_002516.2 PMID:20139188
- PA0942 (transcriptional regulator): enables, IPI with RefSeq:NC_002516.2 PMID:19717597
- PA2020 (transcriptional regulator): enables, IMP PMID:19589837; IBA
- PA2196 (transcriptional regulator): enables, IDA PMID:24070609
- PA2591 (transcriptional regulator): enables, IMP PMID:22505688; IPI with RefSeq:NC_002516.2 PMID:22505688
- PA2780 (hypothetical protein): enables, IPI with RefSeq:NC_002516.2 PMID:24497189
- PA3678 (transcriptional regulator): enables, IPI with RefSeq:NC_002516.2 PMID:15855505; IBA
- PA4080 (response regulator): enables, IEA
- PA4878 (transcriptional regulator): enables, IMP PMID:24612375
- pchR (transcriptional regulator PchR): enables, IMP PMID:16194235
- ptxR (HTH-type transcriptional regulator PtxR): enables, IPI with RefSeq:NC_002516.2 PMID:22844393; IBA
- ptxS (transcriptional regulator PtxS): enables, IPI with RefSeq:NC_002516.2 PMID:10438759; IMP PMID:10894751; IPI with RefSeq:NC_002516.2 PMID:10894751; IPI with RefSeq:NC_002516.2 PMID:22844393; 2 more
- pvdS (extracytoplasmic-function sigma-70 factor): enables, IMP PMID:11222621
- qscR (quorum-sensing control repressor): enables, IMP PMID:16159785; IMP PMID:16390453; IPI with RefSeq:NC_002516.2 PMID:16390453
- rhlR (transcriptional regulator RhlR): enables, IMP PMID:16735731; IMP PMID:22262098; IMP PMID:24935161
- roxR (DNA-binding response regulator RoxR): enables, IEA
- rpoN (RNA polymerase factor sigma-54): enables, IMP PMID:20869215; IBA; IEA
- rsaL (regulatory protein RsaL): enables, IPI with RefSeq:NC_002516.2 PMID:16385073; IMP PMID:17172347; IPI with RefSeq:NC_002516.2 PMID:18045385
- vfr (cAMP-regulatory protein): enables, IMP PMID:12218009; IPI with RefSeq:NC_002516.2 PMID:12218009; IPI with RefSeq:NC_002516.2 PMID:18227247; IMP PMID:19801409; 2 more
- vqsM (HTH-type transcriptional regulator VqsM): enables, IMP PMID:25034696; IPI with RefSeq:NC_002516.2 PMID:25034696; IBA

Genes annotated directly: enables, IBA (101):
- PA0436 (transcriptional regulator)
- PA5324 (transcriptional regulator)
- PA2834 (transcriptional regulator)
- PA1413 (transcriptional regulator)
- PA4984 (transcriptional regulator)
- PA1182 (transcriptional regulator)
- oruR (ornithine utilization transcriptional regulator OruR)
- PA1570 (transcriptional regulator)
- mtlR (transcriptional regulator MtlR)
- PA0739 (transcriptional regulator)
- PA2704 (transcriptional regulator)
- PA0367 (transcriptional regulator)
- PA1226 (transcriptional regulator)
- PA2551 (transcriptional regulator)
- psrA (transcriptional regulator PsrA)
- PA4831 (transcriptional regulator)
- PA3398 (transcriptional regulator)
- PA3215 (transcriptional regulator)
- PA2556 (transcriptional regulator)
- PA5437 (transcriptional regulator)
- PA5382 (transcriptional regulator)
- PA4787 (transcriptional regulator)
- fruR (FruR family transcriptional regulator)
- gpuR (transcriptional activator GpuR)
- PA0248 (transcriptional regulator)
- PA2758 (transcriptional regulator)
- PA1504 (transcriptional regulator)
- PA2848 (transcriptional regulator)
- nalD (transcriptional regulator)
- PA0133 (HTH-type transcriptional activator BauR)
- PA3711 (transcriptional regulator)
- PA4145 (transcriptional regulator)
- PA1309 (transcriptional regulator)
- PA1145 (transcriptional regulator)
- PA3027 (transcriptional regulator)
- PA0479 (transcriptional regulator)
- atuR (atu genes repressor)
- rbsR (ribose operon repressor RbsR)
- PA3973 (transcriptional regulator)
- PA2838 (transcriptional regulator)
- PA1864 (transcriptional regulator)
- PA4120 (transcriptional regulator)
- PA3094 (transcriptional regulator)
- mmsR (transcriptional regulator MmsR)
- PA2115 (transcriptional regulator)
- PA0815 (transcriptional regulator)
- PA4902 (transcriptional regulator)
- PA3423 (transcriptional regulator)
- PA5059 (transcriptional regulator)
- PA1283 (transcriptional regulator)
- PA3225 (transcriptional regulator)
- PA1315 (transcriptional regulator)
- rpoD (RNA polymerase sigma factor RpoD)
- PA2447 (transcriptional regulator)
- PA2206 (transcriptional regulator)
- PA1853 (transcriptional regulator)
- PA5032 (transcriptional regulator)
- PA2601 (transcriptional regulator)
- PA3895 (transcriptional regulator)
- PA0477 (transcriptional regulator)
- metR (transcriptional regulator MetR)
- PA1261 (transcriptional regulator)
- PA4421 (cell division protein MraZ)
- cysB (transcriptional regulator CysB)
- PA5428 (transcriptional regulator)
- PA2096 (transcriptional regulator)
- aguR (transcriptional regulator AguR)
- PA1403 (transcriptional regulator)
- PA3034 (transcriptional regulator)
- PA1223 (transcriptional regulator)
- PA1290 (transcriptional regulator)
- PA0233 (transcriptional regulator)
- PA1961 (transcriptional regulator)
- PA4070 (FeaR family transcriptional regulator)
- PA0272 (transcriptional regulator)
- PA0167 (transcriptional regulator)
- PA2270 (transcriptional regulator)
- PA1399 (transcriptional regulator)
- PA3122 (transcriptional regulator)
- PA0306 (transcriptional regulator)
- PA1836 (transcriptional regulator)
- PA5189 (transcriptional regulator)
- PA2588 (transcriptional regulator)
- PA0267 (hypothetical protein)
- PA4203 (transcriptional regulator)
- PA0816 (transcriptional regulator)
- np20 (transcriptional regulator)
- PA0159 (transcriptional regulator)
- PA0828 (transcriptional regulator)
- PA4596 (transcriptional regulator)
- PA2957 (transcriptional regulator)
- rpoS (RNA polymerase sigma factor RpoS)
- PA0876 (transcriptional regulator)
- PA3321 (transcriptional regulator)
- PA0708 (transcriptional regulator)
- PA2121 (transcriptional regulator)
- PA2879 (transcriptional regulator)
- gntR (GntR family transcriptional regulator)
- gbuR (protein GbuR)
- PA1298 (hypothetical protein)
- betI (BetI family transcriptional regulator)

Genes annotated directly: enables, IEA; IBA (38):
- rocA1 (two-component response regulator RocA1)
- PA4983 (two-component response regulator)
- PA3714 (two-component response regulator)
- irlR (two-component response regulator)
- PA0756 (two-component response regulator)
- PA3045 (two-component response regulator)
- pmrA (two-component regulator system response regulator PmrA)
- phoP (two-component response regulator PhoP)
- creB (DNA-binding response regulator CreB)
- PA1759 (transcriptional regulator)
- amgR (osmolarity response regulator)
- PA2657 (two-component response regulator)
- eraR (response regulator EraR)
- PA4032 (two-component response regulator)
- kdpE (two-component response regulator KdpE)
- PA1157 (two-component response regulator)
- PA1760 (transcriptional regulator)
- PA1437 (two-component response regulator)
- PA3077 (two-component response regulator)
- PA0034 (two-component response regulator)
- bfmR (protein BfmR)
- PA4396 (two-component response regulator)
- PA0601 (two-component response regulator)
- gacA (response regulator GacA)
- PA0533 (transcriptional regulator)
- gltR (two-component response regulator GltR)
- copR (two-component response regulator CopR)
- phoB (two-component response regulator PhoB)
- PA3771 (transcriptional regulator)
- PA4381 (two-component response regulator)
- PA2798 (two-component response regulator)
- parR (two-component response regulator ParR)
- pfeR (two-component response regulator PfeR)
- PA2479 (two-component response regulator)
- PA0929 (two-component response regulator)
- PA3204 (two-component response regulator)
- PA2523 (two-component response regulator)
- pprB (two-component response regulator PprB)

Further genes annotated to more specific terms (50):
- acoR (transcriptional regulator AcoR)
- algB (two-component response regulator AlgB)
- chpD (transcriptional regulator)
- fleR (two-component response regulator)
- glcC (DNA-binding transcriptional regulator GlcC)
- glmR (GlmR transcriptional regulator)
- glpR (glycerol-3-phosphate regulon repressor)
- mifR (DNA-binding response regulator MifR)
- ntrC (two-component response regulator NtrC)
- PA0120 (transcriptional regulator)
- PA0121 (hypothetical protein)
- PA0487 (molybdenum transport regulator)
- PA0564 (transcriptional regulator)
- PA0797 (transcriptional regulator)
- PA1196 (transcriptional regulator)
- PA1269 (transcriptional regulator)
- PA1335 (two-component response regulator)
- PA1490 (transcriptional regulator)
- PA1520 (transcriptional regulator)
- PA1526 (transcriptional regulator)
- PA1619 (transcriptional regulator)
- PA1627 (transcriptional regulator)
- PA1663 (transcriptional regulator)
- PA1945 (transcriptional regulator)
- PA2005 (transcriptional regulator)
- PA2354 (transcriptional regulator)
- PA2359 (transcriptional regulator)
- PA2449 (transcriptional regulator)
- PA2489 (transcriptional regulator)
- PA2511 (transcriptional regulator)
- PA2665 (anaerobic nitric oxide reductase transcriptional regulator)
- PA2696 (transcriptional regulator)
- PA2917 (transcriptional regulator)
- PA3220 (transcriptional regulator)
- PA3269 (transcriptional regulator)
- PA3898 (transcriptional regulator)
- PA3932 (transcriptional regulator)
- PA4021 (transcriptional regulator)
- PA4094 (transcriptional regulator)
- PA4185 (transcriptional regulator)
- PA4769 (transcriptional regulator)
- PA4906 (transcriptional regulator)
- PA5166 (two-component response regulator)
- PA5342 (transcriptional regulator)
- PA5525 (transcriptional regulator)
- phhR (transcriptional regulator PhhR)
- pilR (two-component response regulator PilR)
- pruR (proline utilization regulator)
- rtcR (transcriptional regulator RtcR)
- xylS (transcriptional regulator XylS)

Identifier: GO:0000976
Synonyms: transcription regulatory region sequence-specific DNA binding
Parent terms: is a transcription regulatory region nucleic acid binding; is a sequence-specific double-stranded DNA binding
Child terms with annotated genes: cis-regulatory region sequence-specific DNA binding (54)
